Relations of Saccharomyces cerevisiae MDN1 in curated interaction databases, through Pathway Commons

MDN1 interacts with CCT4 (IntAct) [PMID 16429126]; CCT6 (IntAct) [PMID 16429126]; ESS1 (IntAct/BioGRID) [PMID 11805837]; FAS1 (IntAct) [PMID 16429126]; GCN1 (IntAct) [PMID 16429126]; GPT2 (IntAct) [PMID 16429126]; HAS1 (IntAct) [PMID 16429126]; LSG1 (IntAct) [PMID 16429126]; MRT4 (IntAct/BioGRID) [PMID 16429126, 19797079]; NAB2 (BioGRID) [PMID 19840948]; NIP7 (IntAct) [PMID 16429126]; NMD3 (IntAct) [PMID 16429126]; NOC4 (BioGRID) [PMID 29361028]; NOP2 (IntAct) [PMID 16429126]; NSA2 (IntAct) [PMID 16429126]; NSL1 (IntAct) [PMID 14690591]; PHB2 (IntAct) [PMID 16429126]; PIM1 (IntAct) [PMID 16429126]; PRO1 (IntAct) [PMID 16429126]; PSD2 (IntAct) [PMID 16429126]; RNR1 (IntAct) [PMID 16429126]; RPF1 (IntAct) [PMID 16429126]; RPF2 (IntAct) [PMID 16429126]; RPL10 (IntAct) [PMID 16429126]; RPL13A (IntAct) [PMID 16429126].
MDN1 interacts with RPL18A (IntAct) [PMID 16429126]; RPL23A (IntAct) [PMID 16429126]; RPL27A (IntAct) [PMID 16429126]; RPL28 (IntAct) [PMID 16429126]; RPL3 (IntAct) [PMID 16429126]; RPL30 (IntAct) [PMID 16429126]; RPL35A (IntAct) [PMID 16429126]; RPL36A (IntAct) [PMID 16429126]; RPL38 (IntAct) [PMID 16429126]; RPL5 (IntAct) [PMID 16429126]; RPL7A (IntAct) [PMID 16429126]; RPN1 (IntAct) [PMID 16429126]; RPN2 (IntAct) [PMID 16429126]; RRP1 (IntAct) [PMID 16429126]; RRP12 (IntAct) [PMID 16429126]; SRP72 (IntAct) [PMID 16429126]; SSA2 (IntAct) [PMID 16429126, 19536198]; TOM1 (IntAct) [PMID 16429126]; USO1 (IntAct) [PMID 16429126]; UTP20 (IntAct) [PMID 16429126].